DNA replication
Aspergillus nidulans FGSC A4, Gene Ontology annotations

The cellular metabolic process in which a cell duplicates one or more molecules of DNA. DNA replication begins when specific sequences, known as origins of replication, are recognized and bound by the origin recognition complex, and ends when the original DNA molecule has been completely duplicated and the copies topologically separated. The unit of replication usually corresponds to the genome of the cell, an organelle, or a virus. The template for replication can either be an existing DNA molecule or RNA.

Identifier: GO:0006260
Parent terms: is a DNA metabolic process
Child terms with annotated genes: DNA-templated DNA replication (73); DNA damage tolerance (15); DNA replication, removal of RNA primer (7); DNA synthesis involved in DNA replication (11)
Aspect: biological process
Evidence codes: IBA biological aspect of ancestor; IEA electronic annotation; IMP mutant phenotype

Genes annotated directly (1):
- ANIA_01779 (protein serine/threonine kinase activating protein nimO): acts upstream of or within, IMP PMID:10194410

Genes annotated directly: involved in, IEA (33):
- ANIA_00040 (DNA-directed DNA polymerase gamma MIP1)
- ANIA_00228 (MCM DNA helicase complex subunit MCM6)
- ANIA_00260 (DNA primase subunit PRI2)
- ANIA_01435 (putative origin recognition complex subunit 3)
- ANIA_02446 (putative DNA polymerase delta subunit 4)
- ANIA_02491 (MCM DNA helicase complex subunit MCM2)
- ANIA_02969 (replication factor C subunit 2)
- ANIA_04959 (Mcm10/DnaG-type zinc finger protein)
- ANIA_05114 (ribonuclease H2 catalytic subunit RNH201)
- ANIA_05617 (ssDNA-dependent ATPase MGS1)
- ANIA_05892 (origin recognition complex subunit 4)
- ANIA_05992 (mini-chromosome maintenance complex protein 7)
- ANIA_06070 (MCM DNA helicase complex subunit MCM4)
- ANIA_06300 (replication factor C subunit 5)
- ANIA_06303 (replication factor C subunit 1)
- ANIA_07308 (uncharacterized protein)
- ANIA_07325 (DNA-directed DNA polymerase delta POL3)
- ANIA_07439 (DNA polymerase epsilon noncatalytic subunit)
- ANIA_07723 (origin recognition complex subunit 2)
- ANIA_07994 (MCM DNA helicase complex subunit MCM5)
- ANIA_08064 (replication factor C subunit 3)
- ANIA_10072 (origin of replication complex subunit 5 family protein)
- ANIA_10470 (DNA-directed DNA polymerase delta subunit POL31)
- ANIA_10497 (MCM DNA helicase complex subunit MCM3)
- ANIA_10755 (DNA-directed DNA polymerase alpha catalytic subunit POL1)
- ANIA_10855 (DNA-directed DNA polymerase alpha subunit POL12)
- ccr4
- pol2
- psf1
- psf2 (DNA replication protein PSF2)
- psf3 (DNA replication protein PSF3)
- sld2 (protein sld2)
- slx4 (protein slx4)

Genes annotated directly: involved in, IBA (5):
- ANIA_00253 (DNA topoisomerase 1)
- ANIA_04432 (putative RecQ family helicase RecQ)
- ANIA_04751 (uncharacterized protein)
- ANIA_05092 (uncharacterized protein)
- fen1 (multifunctional nuclease RAD27)

Genes annotated directly: involved in, IBA; IEA (5):
ANIA_00582, ANIA_02087, ANIA_06827, ANIA_07423, ANIA_07742

Further genes annotated to more specific terms (53):
ANIA_00598, ANIA_00809, ANIA_00872, ANIA_00957, ANIA_01207, ANIA_01221, ANIA_01237, ANIA_01708, ANIA_02278, ANIA_03033, ANIA_03373, ANIA_03450, ANIA_03619, ANIA_03644, ANIA_03653, ANIA_03909, ANIA_03980, ANIA_04555, ANIA_04678, ANIA_04752, ANIA_04771, ANIA_04789, ANIA_04883, ANIA_05188, ANIA_05620,
ANIA_05676, ANIA_06069, ANIA_06261, ANIA_06298, ANIA_06517, ANIA_06878, ANIA_06896, ANIA_06977, ANIA_07094, ANIA_07260, ANIA_07977, ANIA_08702, ANIA_10076, ANIA_10625, ANIA_10635, bimG, cbfA, chl1, clf1, mus81, npl4, pif1, pob3, pps1, rad5,
sld5, tof1, uvsH
